GO term: sterol 24-C-methyltransferase activity
Species: Arabidopsis thaliana
Database: Gene Ontology annotations
Description: Catalysis of the reaction: S-adenosyl-L-methionine + zymosterol = fecosterol + H+ + S-adenosyl-L-homocysteine.
Identifier: GO:0003838
Synonyms: delta(24)-sterol C-methyltransferase activity; sterol 24C methyltransferase activity
Parent terms: is a C-methyltransferase activity; is a S-adenosylmethionine-dependent methyltransferase activity
Aspect: molecular function
Evidence codes: IBA biological aspect of ancestor; IDA direct assay; IEA electronic annotation; TAS traceable author statement

Genes annotated directly (2):
- SMT1 (sterol methyltransferase 1): enables, IDA PMID:10852933; IEA; IBA
- SMT3 (sterol methyltransferase 3): enables, TAS PMID:9208946
